Gene class: Elevated expression in Stomach (tissue (protein))
Species: Homo sapiens
Database: Human Protein Atlas

Genes (433):
- SRPRA: (tissue enhanced, 130520931.4 Intensity)
- SELENOT: (tissue enriched, 2746413.9 Intensity)
- PODN (podocan): (group enriched, 14167488.9 Intensity)
- ANKRD22: (tissue enriched, 5900887.4 Intensity)
- VSIG1: (tissue enriched, 6460356.6 Intensity)
- SLC26A8: (tissue enhanced, 3677988.5 Intensity)
- AK6: (group enriched, 23886986.4 Intensity)
- NEK3: (group enriched, 2243602.5 Intensity)
- MAD2L2 (mitotic arrest deficient 2 like 2): (tissue enriched, 61186.3 Intensity)
- RRP1B: (group enriched, 1118321.0 Intensity)
- TMEM208 (transmembrane protein 208): (group enriched, 230023.1 Intensity)
- CHIA: (tissue enriched, 195347.4 Intensity)
- SGK3 (serum/glucocorticoid regulated kinase family member 3): (tissue enhanced, 684865.1 Intensity)
- IGHMBP2: (tissue enhanced, 251907.5 Intensity)
- ABI2: (group enriched, 7851874.2 Intensity)
- PRDX4: (group enriched, 965134643.7 Intensity)
- RGPD8: (tissue enriched, 13898.7 Intensity)
- NHLRC1: (group enriched, 651097.3 Intensity)
- CALCOCO1: (tissue enhanced, 7637381.9 Intensity)
- TUBGCP6: (tissue enriched, 1298170.4 Intensity)
- RGMA: (group enriched, 1135467.2 Intensity)
- DPM1: (tissue enhanced, 10785354.0 Intensity)
- BRD9: (group enriched, 150736.7 Intensity)
- NUP188 (nucleoporin 188): (tissue enhanced, 1287472.4 Intensity)
- IFT20: (group enriched, 2134185.6 Intensity)
- SF3A2: (tissue enhanced, 10945977.4 Intensity)
- NSD3: (tissue enriched, 2161086.1 Intensity)
- PARD6B: (tissue enriched, 16264014.9 Intensity)
- BMS1: (group enriched, 2008859.3 Intensity)
- CBLIF (cobalamin binding intrinsic factor): (tissue enriched, 11024223.7 Intensity)
- LRMDA: (group enriched, 504513.9 Intensity)
- ACTN3 (actinin alpha 3): (group enriched, 231138498.5 Intensity)
- B4GALT5: (tissue enriched, 471539.4 Intensity)
- CHRM3: (tissue enriched, 351531.4 Intensity)
- ASPM: (tissue enhanced, 3796773.9 Intensity)
- HLCS: (tissue enhanced, 2448687.8 Intensity)
- DPPA2: (tissue enriched, 1478900.1 Intensity)
- NR2F2: (group enriched, 1554665.2 Intensity)
- SNX33: (tissue enhanced, 13892605.6 Intensity)
- UBE2F: (group enriched, 3407115.7 Intensity)
- OCLN: (tissue enhanced, 8207775.2 Intensity)
- OFD1: (group enriched, 5105727.9 Intensity)
- PTP4A3: (group enriched, 140196.3 Intensity)
- SPPL2B: (tissue enhanced, 15560653.0 Intensity)
- MIGA1: (group enriched, 112264.6 Intensity)
- ZNF337: (tissue enriched, 489440.1 Intensity)
- VSIG2 (V-set and immunoglobulin domain containing 2): (tissue enriched, 14345392.2 Intensity)
- SEZ6L2: (group enriched, 1643040.6 Intensity)
- LCN1: (tissue enhanced, 841639466.6 Intensity)
- CWC27: (tissue enhanced, 4540494.9 Intensity)
- MOCS1: (group enriched, 630718.5 Intensity)
- CC2D2B: (tissue enriched, 3541811.9 Intensity)
- BAZ1A: (tissue enhanced, 1013260.9 Intensity)
- MTMR2: (group enriched, 3020038.3 Intensity)
- ASNS: (group enriched, 60836298.6 Intensity)
- IBTK (inhibitor of Bruton tyrosine kinase): (group enriched, 262378.0 Intensity)
- DHCR24: (group enriched, 15028911.8 Intensity)
- LRRC14: (group enriched, 883073.2 Intensity)
- TSC22D2: (tissue enriched, 52935591.5 Intensity)
- PRR14L: (group enriched, 2902416.1 Intensity)
- CDC42BPA: (tissue enriched, 28344949.9 Intensity)
- ABCC4: (group enriched, 14807063.1 Intensity)
- SYNGR3: (group enriched, 54310757.6 Intensity)
- FCSK: (tissue enhanced, 25248866.9 Intensity)
- SDK1: (tissue enriched, 33598573.2 Intensity)
- PTPRZ1 (protein tyrosine phosphatase receptor type Z1): (tissue enhanced, 124605878.5 Intensity)
- CDK9: (tissue enriched, 13554025.1 Intensity)
- EPB41L4A: (tissue enriched, 6313304.9 Intensity)
- GHRL: (tissue enriched, 342217403.8 Intensity)
- BRD3: (group enriched, 6711552.5 Intensity)
- SDAD1: (tissue enhanced, 8468.8 Intensity)
- CFHR4 (complement factor H related 4): (group enriched, 566091.3 Intensity)
- MSH6: (tissue enhanced, 6148766.0 Intensity)
- CASKIN2: (tissue enhanced, 2338317.2 Intensity)
- CHKA (choline kinase alpha): (group enriched, 1710325.1 Intensity)
- VIP: (group enriched, 38781355.6 Intensity)
- PTPRU: (tissue enhanced, 490607.5 Intensity)
- ABCC3: (tissue enhanced, 5693042.7 Intensity)
- GOLGA8R: (tissue enriched, 165894.7 Intensity)
- IGHV3-64: (group enriched, 1507800.4 Intensity)
- SMAD4: (tissue enhanced, 92021087.8 Intensity)
- SPAG1: (group enriched, 845618.9 Intensity)
- SLC44A4: (group enriched, 849981.1 Intensity)
- FHIP1A: (group enriched, 107495.6 Intensity)
- PLB1: (group enriched, 3512758.2 Intensity)
- ODR4: (group enriched, 11855903.7 Intensity)
- DNAJB5: (group enriched, 732472.7 Intensity)
- CTDP1: (tissue enhanced, 8459666.6 Intensity)
- WDFY2: (tissue enhanced, 345280.7 Intensity)
- ZFYVE1: (tissue enriched, 3605734.6 Intensity)
- IGKV2D-30: (tissue enhanced, 530933.8 Intensity)
- CA9: (tissue enriched, 282652562.9 Intensity)
- GAL: (group enriched, 8454339.7 Intensity)
- DNAJC24 (DnaJ heat shock protein family (Hsp40) member C24): (tissue enriched, 16480.1 Intensity)
- USP19: (tissue enriched, 21826811.7 Intensity)
- SLC25A22: (group enriched, 2958940.5 Intensity)
- GRP: (tissue enriched, 1885361.4 Intensity)
- CCDC80: (group enriched, 649792.8 Intensity)
- PCNT: (group enriched, 7375550.4 Intensity)
- NRF1: (tissue enhanced, 2335093.0 Intensity)
- SLC30A6: (group enriched, 133049.1 Intensity)
- DCHS1: (tissue enhanced, 9378271.7 Intensity)
- PRPF38A (pre-mRNA processing factor 38A): (group enriched, 1709069.3 Intensity)
- PTCH1: (tissue enriched, 91202.8 Intensity)
- SPON2: (group enriched, 509050.9 Intensity)
- CCDC25: (tissue enhanced, 12435360.0 Intensity)
- IFIT5: (tissue enhanced, 26692345.1 Intensity)
- SESN1: (group enriched, 4345707.5 Intensity)
- MSI2: (tissue enhanced, 24518920.9 Intensity)
- SMTN: (tissue enhanced, 863312510.1 Intensity)
- IGHV2-70D: (group enriched, 7494066.1 Intensity)
- TRIM3: (group enriched, 6222396.3 Intensity)
- PLA2G12A: (tissue enriched, 4947865.7 Intensity)
- NAA25: (group enriched, 3352518.4 Intensity)
- BAIAP2L1: (group enriched, 875190.4 Intensity)
- CCDC167: (tissue enriched, 985447.9 Intensity)
- RERG: (group enriched, 1034197.5 Intensity)
- TGFBRAP1: (tissue enhanced, 10085173.9 Intensity)
- USP26: (group enriched, 13556.1 Intensity)
- CCDC89 (coiled-coil domain containing 89): (group enriched, 585746.8 Intensity)
- SPCS2: (group enriched, 50871385.5 Intensity)
- HERC2: (group enriched, 2214021.5 Intensity)
- TRIP4: (tissue enhanced, 3415032.8 Intensity)
- SPG11 (SPG11 vesicle trafficking associated, spatacsin): (tissue enhanced, 5514920.8 Intensity)
- IL1A: (group enriched, 105561.4 Intensity)
- PTK6: (tissue enriched, 499743.0 Intensity)
- AMOTL2 (angiomotin like 2): (tissue enhanced, 11732.8 Intensity)
- GNA12: (group enriched, 655887.3 Intensity)
- NF1: (group enriched, 1909318.3 Intensity)
- ATP4A: (tissue enriched, 40697214.8 Intensity)
- BET1: (group enriched, 6065365.6 Intensity)
- SCEL (sciellin): (tissue enhanced, 30888246.6 Intensity)
- IGLV3-1: (tissue enhanced, 32182.4 Intensity)
- BNIP1: (tissue enriched, 103976994.4 Intensity)
- DIXDC1: (group enriched, 736146.0 Intensity)
- ENOSF1: (tissue enhanced, 12371596.1 Intensity)
- ROR2: (tissue enhanced, 337451.6 Intensity)
- PHC2: (tissue enhanced, 825573.8 Intensity)
- ERAL1: (group enriched, 294597.1 Intensity)
- CRTAP: (group enriched, 10873871.9 Intensity)
- ZEB2: (tissue enhanced, 1102397.4 Intensity)
- C2orf76: (tissue enhanced, 2514395.1 Intensity)
- RNGTT: (group enriched, 424347.3 Intensity)
- CRH: (group enriched, 897670.1 Intensity)
- KIF26B: (group enriched, 2682457.7 Intensity)
- SLAIN2: (group enriched, 1434376.3 Intensity)
- DDX56: (tissue enriched, 1982444.1 Intensity)
- AGPAT1: (tissue enhanced, 2424249.0 Intensity)
- SMOC2: (group enriched, 2121876.1 Intensity)
- GTF3C5: (tissue enhanced, 6141844.8 Intensity)
- FAT2: (group enriched, 480101.4 Intensity)
- LPCAT4: (group enriched, 1953109.6 Intensity)
- DDX10: (group enriched, 539370.4 Intensity)
- PEX5: (tissue enriched, 9125861.6 Intensity)
- PARP9: (tissue enhanced, 5809434.6 Intensity)
- NTAN1: (group enriched, 2889587.3 Intensity)
- CCDC186: (group enriched, 2183018.9 Intensity)
- RAF1: (group enriched, 5385388.4 Intensity)
- AP3M1: (tissue enhanced, 20193605.3 Intensity)
- AP4M1 (adaptor related protein complex 4 subunit mu 1): (group enriched, 36428.6 Intensity)
- TDRKH: (group enriched, 4237967.5 Intensity)
- MIS18BP1: (group enriched, 33186.5 Intensity)
- PHF6: (tissue enhanced, 665143.0 Intensity)
- PLEKHA6: (tissue enhanced, 15415102.9 Intensity)
- RNF149: (group enriched, 631482.9 Intensity)
- SPDEF: (tissue enriched, 5311370.1 Intensity)
- E2F2: (group enriched, 530901.2 Intensity)
- TBC1D8: (tissue enhanced, 77087.2 Intensity)
- SEC61A1: (tissue enhanced, 56990858.8 Intensity)
- CHGA: (tissue enhanced, 211165459.0 Intensity)
- SCN2A: (tissue enriched, 13112541.1 Intensity)
- GIGYF2: (tissue enhanced, 11854552.2 Intensity)
- MDN1: (group enriched, 3648603.9 Intensity)
- PHF3: (tissue enhanced, 3686650.6 Intensity)
- HDLBP: (group enriched, 625390361.4 Intensity)
- AFG2A: (tissue enhanced, 5632345.0 Intensity)
- TRIM38: (tissue enhanced, 1490145.3 Intensity)
- AKR1D1: (group enriched, 67339478.8 Intensity)
- SLC29A1: (group enriched, 1403698.1 Intensity)
- FILIP1L: (tissue enhanced, 8839841.7 Intensity)
- XAB2: (tissue enhanced, 10929703.1 Intensity)
- SPSB1 (splA/ryanodine receptor domain and SOCS box containing 1): (tissue enriched, 16115.1 Intensity)
- DNAH11: (group enriched, 2683239.6 Intensity)
- CTNNAL1: (tissue enhanced, 1425462.9 Intensity)
- VMO1: (tissue enhanced, 26900632.8 Intensity)
- USP40: (tissue enriched, 359508.7 Intensity)
- SYT7: (group enriched, 22327492.5 Intensity)
- MYL10: (group enriched, 74162.7 Intensity)
- ALG13: (tissue enhanced, 9251041.5 Intensity)
- SLIT2: (group enriched, 2245033.1 Intensity)
- KCNE2: (tissue enriched, 19775.5 Intensity)
- ACOX3: (tissue enriched, 82960929.5 Intensity)
- C1orf116: (group enriched, 10363770.8 Intensity)
- SLC25A10: (group enriched, 11555631.5 Intensity)
- KIAA0408: (group enriched, 928066.0 Intensity)
- ACBD6: (tissue enhanced, 1377458.7 Intensity)
- PLCH1: (group enriched, 2001071.4 Intensity)
- PROM1: (tissue enhanced, 2084079.3 Intensity)
- MSI1: (group enriched, 170039.8 Intensity)
- TMEM68: (tissue enhanced, 906717.3 Intensity)
- DCLRE1A: (tissue enriched, 200182.8 Intensity)
- DACT3: (tissue enhanced, 626164.6 Intensity)
- SLC38A5 (solute carrier family 38 member 5): (group enriched, 44381588.8 Intensity)
- RLIG1: (tissue enhanced, 521817.3 Intensity)
- CYP4X1: (tissue enhanced, 3400818.8 Intensity)
- KRT86: (group enriched, 13936355.1 Intensity)
- WDR43: (tissue enhanced, 1583704.9 Intensity)
- CDC42BPG: (group enriched, 1888407.6 Intensity)
- EXOSC5: (group enriched, 2233220.6 Intensity)
- ARHGAP24: (tissue enhanced, 6695811.0 Intensity)
- MMADHC: (tissue enriched, 10831.9 Intensity)
- FGF2: (tissue enhanced, 18848515.8 Intensity)
- PEX11B: (tissue enhanced, 3053130.4 Intensity)
- RAB7B: (tissue enriched, 1572318.8 Intensity)
- TRAM1 (translocation associated membrane protein 1): (group enriched, 2903254.2 Intensity)
- SLC33A1: (tissue enriched, 9476219.7 Intensity)
- PPP2R3B (protein phosphatase 2 regulatory subunit B''beta): (tissue enriched, 47436.6 Intensity)
- AAR2: (group enriched, 6318158.4 Intensity)
- MMS19: (tissue enhanced, 17838917.7 Intensity)
- SLC35B1: (group enriched, 12249.8 Intensity)
- WFDC12: (group enriched, 30373.1 Intensity)
- IQCM: (tissue enriched, 77979.9 Intensity)
- DUOX1: (group enriched, 4844097.8 Intensity)
- KIF3A: (group enriched, 2515467.1 Intensity)
- RNASE7: (group enriched, 7929457.0 Intensity)
- C1QTNF2: (group enriched, 159570.6 Intensity)
- UBXN7: (tissue enriched, 32888670.2 Intensity)
- ISG20: (group enriched, 4339491.8 Intensity)
- NUP42: (tissue enhanced, 1425152.9 Intensity)
- ALG5: (tissue enhanced, 21056786.2 Intensity)
- ACSL3: (tissue enhanced, 12138168.7 Intensity)
- SH3RF1: (group enriched, 1995434.1 Intensity)
- INTS13 (integrator complex subunit 13): (group enriched, 5490688.7 Intensity)
- BYSL: (group enriched, 635942.9 Intensity)
- VSIG10L: (tissue enhanced, 3956093.2 Intensity)
- VPS13D: (tissue enriched, 27502126.8 Intensity)
- REEP4: (group enriched, 502143.2 Intensity)
- NAA40: (group enriched, 237087.7 Intensity)
- EEPD1: (tissue enhanced, 529399.9 Intensity)
- MTX3: (tissue enhanced, 13945722.3 Intensity)
- ZNF24: (group enriched, 2885066.3 Intensity)
- C9orf72: (tissue enriched, 1050594.4 Intensity)
- GSTA4: (tissue enhanced, 8080145.7 Intensity)
- ANKRD16: (tissue enriched, 484811.7 Intensity)
- EIF4G3: (tissue enhanced, 3661109.4 Intensity)
- CFAP99: (tissue enriched, 8954895.1 Intensity)
- HSPA6: (tissue enhanced, 59107776.2 Intensity)
- CNNM4: (group enriched, 211922.5 Intensity)
- C9orf152: (group enriched, 1161908.0 Intensity)
- SRPRB: (group enriched, 54936495.0 Intensity)
- TRIM36 (tripartite motif containing 36): (group enriched, 4031682.1 Intensity)
- EEF2K: (tissue enhanced, 4488359.9 Intensity)
- FMO4: (group enriched, 2948439.5 Intensity)
- SMURF1: (tissue enhanced, 2194927.1 Intensity)
- CRPPA: (tissue enriched, 287692.6 Intensity)
- TNFAIP2: (tissue enhanced, 5380843.8 Intensity)
- POT1: (tissue enriched, 1017401.7 Intensity)
- TBC1D10A: (group enriched, 1534122.6 Intensity)
- CEP295NL: (group enriched, 59889.7 Intensity)
- PIKFYVE: (group enriched, 3401816.6 Intensity)
- RGMB: (group enriched, 219007.9 Intensity)
- FRAS1: (group enriched, 12551399.9 Intensity)
- NFRKB: (group enriched, 309577.9 Intensity)
- TMT1A: (group enriched, 41550525.2 Intensity)
- CHSY1: (group enriched, 2397465.6 Intensity)
- SKIC3: (tissue enhanced, 48055610.6 Intensity)
- IGFBPL1: (tissue enriched, 10517.1 Intensity)
- FMO1: (group enriched, 8104050.6 Intensity)
- SLC35E1: (group enriched, 302856.2 Intensity)
- ARHGEF10: (tissue enriched, 10819106.1 Intensity)
- USP16 (ubiquitin specific peptidase 16): (group enriched, 1658328.1 Intensity)
- OCIAD1: (tissue enriched, 160042087.9 Intensity)
- ARHGAP18 (Rho GTPase activating protein 18): (group enriched, 26101696.8 Intensity)
- ANAPC5: (group enriched, 2366884.5 Intensity)
- TRIM56: (tissue enhanced, 35653262.9 Intensity)
- TSPAN8: (group enriched, 25049876.5 Intensity)
- PYROXD1: (tissue enriched, 400277.5 Intensity)
- CTSE: (group enriched, 28406221.7 Intensity)
- CISD2: (group enriched, 42667584.1 Intensity)
- KLK5 (kallikrein related peptidase 5): (group enriched, 3746401.7 Intensity)
- GPRC5C: (group enriched, 197981.6 Intensity)
- ATP4B: (tissue enriched, 314822288.2 Intensity)
- PERP: (group enriched, 1906221.9 Intensity)
- UPF3A: (group enriched, 260677.2 Intensity)
- ANKRD50: (group enriched, 7550.4 Intensity)
- FOXP3: (tissue enriched, 22717.6 Intensity)
- SEC62 (SEC62 preprotein translocation factor): (tissue enhanced, 18064409.5 Intensity)
- IMP3: (tissue enhanced, 191797.6 Intensity)
- AMD1: (tissue enhanced, 1721728.1 Intensity)
- TGFB1I1: (tissue enhanced, 40461453.7 Intensity)
- GRTP1: (tissue enhanced, 881286.4 Intensity)
- AK9: (tissue enhanced, 93904454.8 Intensity)
- DCUN1D5 (defective in cullin neddylation 1 domain containing 5): (tissue enhanced, 540971.4 Intensity)
- AKAP10: (tissue enhanced, 7116566.4 Intensity)
- PSCA: (tissue enriched, 95023401.8 Intensity)
- POLI: (group enriched, 439977.4 Intensity)
- SLC9A2: (tissue enriched, 365470.5 Intensity)
- ARHGEF28: (group enriched, 2565745.4 Intensity)
- LCA5L: (tissue enriched, 1489516.4 Intensity)
- SLC7A6OS (solute carrier family 7 member 6 opposite strand): (tissue enhanced, 4024362.2 Intensity)
- TMEM106B: (tissue enhanced, 3290669.9 Intensity)
- WLS (Wnt ligand secretion mediator): (group enriched, 694932.7 Intensity)
- SYNM: (group enriched, 1211187689.9 Intensity)
- NBEAL2 (neurobeachin like 2): (tissue enhanced, 21523679.5 Intensity)
- SLC30A7: (tissue enhanced, 3491034.9 Intensity)
- STARD5: (group enriched, 1982674.8 Intensity)
- ITPRID1: (group enriched, 6921354.7 Intensity)
- NFXL1: (group enriched, 32562.5 Intensity)
- RPS6KA5 (ribosomal protein S6 kinase A5): (group enriched, 2773186.7 Intensity)
- PCYOX1: (tissue enhanced, 228988238.0 Intensity)
- SDR9C7: (group enriched, 2744125.8 Intensity)
- SPECC1 (sperm antigen with calponin homology and coiled-coil domains 1): (group enriched, 8026766.8 Intensity)
- KIAA0586: (tissue enriched, 13095040.3 Intensity)
- IGHV1-18: (tissue enhanced, 390232.7 Intensity)
- NMNAT3: (tissue enriched, 30174300.9 Intensity)
- MTFP1: (tissue enriched, 2351921.8 Intensity)
- ANXA10: (tissue enriched, 453211367.0 Intensity)
- DDA1: (group enriched, 38398948.5 Intensity)
- TRIO: (group enriched, 5254638.8 Intensity)
- GZMM: (group enriched, 1456769.5 Intensity)
- PAEP (progestagen associated endometrial protein): (group enriched, 317786.3 Intensity)
- SRP68: (tissue enhanced, 45137702.0 Intensity)
- ASCC1: (group enriched, 1048580.9 Intensity)
- TMX2: (group enriched, 31540757.6 Intensity)
- CCKAR: (group enriched, 10876.6 Intensity)
- EML1: (tissue enhanced, 139688127.7 Intensity)
- SLC9A3 (solute carrier family 9 member A3): (group enriched, 7486.6 Intensity)
- CDC50B: (tissue enriched, 18843158.8 Intensity)
- NECTIN3: (group enriched, 1822197.8 Intensity)
- GULP1: (group enriched, 1906880.9 Intensity)
- SND1: (tissue enhanced, 631204251.2 Intensity)
- MIF4GD: (tissue enhanced, 3333898.0 Intensity)
- GALC: (group enriched, 1092366.9 Intensity)
- IYD (iodotyrosine deiodinase): (group enriched, 2546009.9 Intensity)
- MYOC: (tissue enhanced, 34739954.3 Intensity)
- RBPJ (recombination signal binding protein for immunoglobulin kappa J region): (group enriched, 752219.0 Intensity)
- DHX29: (tissue enhanced, 3537149.4 Intensity)
- MAGIX: (tissue enriched, 1869922.9 Intensity)
- ANKS3: (tissue enriched, 571787.1 Intensity)
- MUC5AC: (group enriched, 83834474.3 Intensity)
- NEDD9 (neural precursor cell expressed, developmentally down-regulated 9): (tissue enhanced, 944309.7 Intensity)
- DNTTIP2: (group enriched, 5045814.9 Intensity)
- CCDC102B: (group enriched, 4420257.8 Intensity)
- TMPRSS11D: (tissue enriched, 21123803.1 Intensity)
- MKI67: (tissue enriched, 35522522.3 Intensity)
- CASP10: (tissue enhanced, 5389807.8 Intensity)
- MAPK7: (group enriched, 15387786.7 Intensity)
- HELZ: (group enriched, 2300935.5 Intensity)
- ZFP91: (group enriched, 2654778.8 Intensity)
- GEMIN4: (tissue enhanced, 817748.6 Intensity)
- CA8: (tissue enhanced, 1955557.4 Intensity)
- HACE1 (HECT domain and ankyrin repeat containing E3 ubiquitin protein ligase 1): (tissue enhanced, 2304184.1 Intensity)
- UPF3B: (group enriched, 35042178.4 Intensity)
- PRUNE2: (group enriched, 15044542.3 Intensity)
- PUM3: (group enriched, 2758970.1 Intensity)
- NBEAL1: (group enriched, 1405787.0 Intensity)
- TMEM126A: (tissue enhanced, 10646798.8 Intensity)
- PPAN: (tissue enriched, 6322308.9 Intensity)
- SNAPC4: (group enriched, 672733.0 Intensity)
- FIG4: (group enriched, 4317940.9 Intensity)
- F3: (group enriched, 2703208.5 Intensity)
- CD302 (CD302 molecule): (tissue enhanced, 17903118.9 Intensity)
- NUDT15: (tissue enriched, 85057896.3 Intensity)
- DSG4: (tissue enriched, 23054.8 Intensity)
- POLDIP3: (tissue enhanced, 6564890.4 Intensity)
- POTEF: (group enriched, 572701075.9 Intensity)
- CNN1: (tissue enhanced, 1439317514.1 Intensity)
- TMEM132A (transmembrane protein 132A): (tissue enriched, 10277327.3 Intensity)
- HSPB8: (group enriched, 35872122.4 Intensity)
- MTHFSD: (tissue enriched, 4684540.1 Intensity)
- GKN2 (gastrokine 2): (tissue enriched, 1081734.1 Intensity)
- AP5M1: (tissue enriched, 939323.9 Intensity)
- CDCP1: (group enriched, 596651.2 Intensity)
- CCDC166: (tissue enriched, 36521.2 Intensity)
- MED30 (mediator complex subunit 30): (group enriched, 633095.3 Intensity)
- SYNC: (group enriched, 5437932.4 Intensity)
- ZC3HAV1L: (group enriched, 1054615.2 Intensity)
- TBL2: (group enriched, 30683161.3 Intensity)
- SCARB2: (group enriched, 199173598.6 Intensity)
- BRAF: (group enriched, 994163.0 Intensity)
- MED18: (tissue enhanced, 3960223.6 Intensity)
- DENND2D: (tissue enriched, 12827399.2 Intensity)
- GAS2: (group enriched, 982393.8 Intensity)
- ERN1 (endoplasmic reticulum to nucleus signaling 1): (tissue enriched, 25739.5 Intensity)
- TGM7: (group enriched, 35967120.0 Intensity)
- PRELID3B: (tissue enriched, 35021.7 Intensity)
- ALOX15: (tissue enhanced, 17154950.2 Intensity)
- GTF2E2: (group enriched, 934393.9 Intensity)
- ARID5B (AT-rich interaction domain 5B): (tissue enriched, 566470.0 Intensity)
- SORBS1: (tissue enhanced, 286753846.5 Intensity)
- LIPF: (tissue enriched, 4576212087.6 Intensity)
- ATP6AP2: (group enriched, 36006583.4 Intensity)
- TMEM109: (group enriched, 10452216.1 Intensity)
- SLC17A5: (tissue enhanced, 1417630.4 Intensity)
- PTPN9: (tissue enhanced, 2469013.5 Intensity)
- RPS19BP1: (group enriched, 36863.2 Intensity)
- CPSF2 (cleavage and polyadenylation specific factor 2): (group enriched, 4759740.0 Intensity)
- CREBRF (CREB3 regulatory factor): (group enriched, 3368791.5 Intensity)
- KLHDC4: (group enriched, 2110882.8 Intensity)
- BET1L: (tissue enhanced, 2142235.8 Intensity)
- SLC9A7: (tissue enhanced, 1967191.1 Intensity)
- KIAA0319L: (tissue enhanced, 9213138.3 Intensity)
- INTS4: (tissue enhanced, 685212.4 Intensity)
- TEX2: (tissue enriched, 7279504.8 Intensity)
- SST: (tissue enriched, 42576448.9 Intensity)
- DSC3 (desmocollin 3): (group enriched, 109706008.3 Intensity)
- NCOR1: (tissue enriched, 6814818.7 Intensity)
- VANGL1: (group enriched, 1264106.4 Intensity)
- NKAIN4: (group enriched, 24100938.7 Intensity)
- PIK3C2G: (tissue enriched, 172523.6 Intensity)
- WWC3: (group enriched, 675860.4 Intensity)
- CCDC175: (group enriched, 1017515.7 Intensity)
- PES1: (tissue enhanced, 8455601.0 Intensity)
- MECOM: (group enriched, 21253.6 Intensity)
- DCXR: (group enriched, 253396814.0 Intensity)
- IFT27: (group enriched, 1643251.8 Intensity)
- FAM110B (family with sequence similarity 110 member B): (tissue enriched, 1618034.9 Intensity)
- EIF3C: (tissue enriched, 66859591.7 Intensity)
- TBC1D32: (tissue enriched, 514951.5 Intensity)
- PGC: (group enriched, 794040400.8 Intensity)
- PARN: (tissue enhanced, 42264533.8 Intensity)
- PENK: (group enriched, 34251314.0 Intensity)
- TICAM1: (tissue enriched, 1024709.5 Intensity)
- SURF1: (tissue enhanced, 3701201.6 Intensity)
- GBP6: (group enriched, 4691466.3 Intensity)
- CDK18: (group enriched, 4675922.3 Intensity)
- GET4: (tissue enhanced, 7330535.8 Intensity)
- RNF25: (group enriched, 520256.3 Intensity)
- KRT75: (tissue enhanced, 1908750.3 Intensity)
- DUSP12: (tissue enhanced, 923438.1 Intensity)
- VWA2: (group enriched, 1400047.3 Intensity)
- EPB41L4B: (group enriched, 2150938.7 Intensity)
- NBEA: (group enriched, 7125983.3 Intensity)
